# ZNF79 (zinc finger protein 79)

Organism: Homo sapiens
Source: ChEA3 tissue library, fibroblast
Content: genes co-expressed with the factor in samples of this tissue

Co-expressed genes (300):
BP-2168N6.1, BANF1P4, WDR38, RP11-295P22.4, UBB, IMPG1, OR7M1P, RP11-857B24.2, AEN, UBC, PLK2, MCCD1, COX6A1, STPG2, GUK1, ATP6V0B, CHRNB2, RPL15P4, RP11-201K10.3, ATP5F1B, CYC1, PPM1D, AKR7A2, DUSP26, GPR151,
RXFP4, DEDD2, DIABLO, HMGB3P32, YPEL4, RP11-535I24.2, POMT1, PRICKLE2, CDKN1A, SESN1, CEP85L, MAGEF1, DLX1, HOXB4, COPE, HSPE1P13, NRSN1, YIF1B, CIMAP1A, ANK1, RGPD5, RP11-814E24.1, ATP6V0E2, SLC38A5, HMGB3P22,
TM7SF3, CYFIP2, RP11-778D9.9, BTG2, INSM2, DGCR6L, STMN4, KRTAP5-2, MPG, PSMB3, ECSIT, H4C15, CHLSN, FAM201B, APBB1, RP11-38G5.3, NDUFA13, FOXK1, RRM2B, TIMM23, PROCR, AC004980.7, ATP6V0D1, DLX2, HINT2,
ALKBH6, ARL2, TXNDC12, CRY2, PIN1, ACO2, IP6K2, MATR3, MYDGF, LTA, S100A16, BLVRB, TBCB, ATOH7, ABI3, RP11-7F18.1, SLC16A13, TATDN2P1, OR52I1, CCNG1P1, RAB3A, CIAO2B, STX17, CLCN4, FARSA,
RPL36AP48, BBLN, ATP6V1H, HOXB3, BCL2L1, PSMC1P1, SLC22A17, PGGT1B, FDXR, ZNF175, COX8A, EXOSC4, DHRS3, INPP1, MDM2, AC012078.2, RMND5A, RP11-616K22.1, NGRN, COG8, SCN2A, PSMD10, RP11-205M3.1, RNF225, TEFM,
ANKRD60, C1orf216, MYT1L, NCAPGP1, TNFRSF10C, BBC3, CCDC51, TTBK1, SNX32, MCC, ZNF821, ANXA2R, CTD-2623H2.7, C20orf204, BRINP2, SLC7A14, RBM4, ZNF776, NCAM2, ACBD6, ATP6V0A1, LENEP, RP11-96F8.1, KIDINS220, CLK3,
NECAP1, OR9N1P, RP11-359E7.3, ZNF34, ZDHHC16, BUD31, AC011999.1, SRRM1P2, HSPA4L, DUSP8, SNAP25, FBXO21, STXBP6, EDEM2, KIF5C, NCBP2AS2, PRSS3, CPE, THSD7A, IGFBP6, ART2P, ISCU, CAMK4, COX8C, CLPB,
RGS2, TBCC, PCID2, C19orf33, FBXO22, CTRB1, RP5-1147A1.1, CTC-432M15.3, YIF1A, LRP1B, PSMD13, HELQ, FAM13C, TRBVA, GUSBP1, TP53TG3D, AC090625.1, ABHD8, UQCRFS1P1, ZNHIT2, BTBD10, NDUFV2, MPV17, CUEDC2, TMEM200C,
MRPL18, ARF1P3, ARSF, FAM32A, SCAND1, ELP3, RAB11AP1, SPG11, PSMB1, SEPTIN6, PPP1R14A, PSMC4, OSR1, TP53I3, AC009014.3, GSTO1, RPS12P28, TRIM35, BRINP1, HERC1, LARP7P3, TET2, TMEM208, SIRT6, BBS10,
FEM1C, RP11-764I5.1, CDKN2AIP, RP11-305F5.2, SLC23A2, FCRLB, TRIL, RCE1, ZDHHC20P1, AC096921.2, OR5AM1P, OST4, KRT18P67, PLCG2, DHPS, NPC1L1, MTCL3, HMX3, NOP10, TLCD5, ZNF408, ATP2B3, ATRAID, PPP2R1A, ZNF622,
TRIAP1, DEF8, BIRC6, PNKD, DUX4L31, RP11-1152B5.1, SNRNP40, RP11-118G23.4, TMF1P1, RP11-35D5.4, AC104651.3, RPL17P35, KALRN, CTC-312O10.2, MTND5P33, RP1-60G11.1, MLLT10P2, RP1-128O3.5, FBXW7, ABCG1, UROD, RP3-406C18.2, GET3, OTUB1, RARB,
FLAD1, B9D1, RP11-464I4.1, AF146191.6, CNBP, MAPK10, MTCH1, ZNF415, IDH3B, RP13-644M16.3, ADAD1, ZNF274, CTD-2553L13.7, BMAL1, DNPH1, AC006499.3, PSMD6, NDUFS8, ATP5F1A, METTL27, TWF2, RP11-767N6.2, PSD, PEBP1, ZMAT5
